EWSR1 (Homo sapiens): relations recorded in MSigDB transcription factor motif sets

EWSR1 has its expression controlled by HSF2; JUN; MAX; MAZ; MYC; NRF1; TFCP2.